Gene list: LINC01191
Species: Homo sapiens
Database: Enrichr library lncHUB lncRNA Co-Expression
Set type: genes whose expression correlates most with the named gene across public RNA-seq samples
Resource: https://amp.pharm.mssm.edu/lnchub/

Genes (100):
ACSBG2, ACTL7A, ACTL7B, ACTL9, ACTRT2, ADAD1, ADAM30, AKAP4, ANKRD7, AURKAIP1, BOD1L2, BPIFA3, C10orf120, C10orf53, C10orf62, C16orf78, C16orf82, C1orf185, C20orf173, CAPZA3, CATSPERZ, CCDC42, CCDC54, CCDC70, CCT8L2,
CETN1, CIMIP4, CMTM2, CYLC1, CYLC2, DKKL1, DNAJB8, EMC6, EPPIN, EPPIN-WFDC6, FAM209B, FAM24A, FAM47B, FSCB, GADD45GIP1, GARIN3, GK2, GTSF1L, H1-7, HMGB4, IQCF1, IQCF2, IQCF3, IQCF5, IRGC,
KIF2B, KLHL10, LELP1, MIIP, NR2C2AP, ODF1, OOSP2, P3R3URF, PAPOLB, PDHA2, PGK2, PHF7, POM121L12, PPP3R2, PRKACG, PRM1, PRM2, PRM3, PRR30, RNF151, SAXO1, SCP2D1, SEPTIN12, SLC25A31, SLIRP,
SMCP, SNRPD2, SPATA16, SPATA19, SPATA3, SPATA31F1, SPEM1, SPEM2, SPPL2C, SSMEM1, SUN5, TEX38, TEX44, TEX51, TKTL2, TMCO2, TMCO5A, TNP2, TPD52L3, TSACC, TSSK1B, UBQLN3, ZNF90, ZNRF4, ZPBP
